TMTC4
Homo sapiens, miEAA, miRTarBase mature

microRNAs (5):
- hsa-miR-17-5p
- hsa-miR-192-5p
- hsa-miR-215-5p
- hsa-miR-24-3p
- hsa-miR-375-3p
